Organism: Rattus norvegicus
Source: Gene Ontology annotations
Aspect: biological process
Evidence codes: IEA electronic annotation; ISO sequence orthology

Genes annotated directly (4):
- Mir96 (microRNA 96): involved in, ISO
- Paqr3 (progestin and adipoQ receptor family member 3): involved in, ISO
- Spring1 (SREBF pathway regulator in golgi 1): involved in, IEA; ISO
- Zbtb7b (zinc finger and BTB domain containing 7B): involved in, IEA; ISO

GO term: positive regulation of SREBP signaling pathway
Any process that activates or increases the frequency, rate or extent of the SREBP signaling pathway.
Identifier: GO:2000640
Synonyms: positive regulation of SREBP-mediated signaling pathway; positive regulation of SREBP-mediated signalling pathway
Parent terms: is a positive regulation of intracellular signal transduction; is a regulation of SREBP signaling pathway
Regulates: positively regulates SREBP signaling pathway
